Gene list: PMC9875664-CNR2-6-e1687-s004.docx-0-CDK4 CDK4
Species: Homo sapiens
Database: Enrichr library Rummagene kinases
Study: PMC9875664
Set type: gene sets mined from supplementary tables of open-access papers
Resource: https://rummagene.com/

Genes (25):
FAT2 FBXW7 EGFR HERC1 FRAS1 FGFR1 CHD5 ERBB2 FBN2 CHEK2 CDKN2B CREBBP CTNNB1 EZH2 DOCK8 DDR2 DNAH11 DMXL1 CDKN2A FANCM CPT1C DNAH14 FREM2 DNAH5 CDK6
